Organism: Homo sapiens
Source: KEA3, PhosphoNetworks.rawKSI library
Content: substrates found on protein microarrays (PhosphoNetworks)

Substrates (42):
MDFI, EXOSC7, NDUFB4, HLCS, STK16, BFAR, PAGE4, WDR45B, CSRP3, FGR, PINX1, GRK5, CCNB1, MT-CO1, NEUROD1, HSFX1, CD99L2, MTA1, NOC2L, NEK3, PHAX, HOXC6, AIRE, UHMK1, ZNF300,
SOX10, UBE2E2, LIG1, EIF4A2, TOX, NFATC4, EIF4B, EZH1, KHDRBS2, ECHS1, PSMA1, ZHX1, PTBP1, OTUD7B, RBM17, MYRF, GADD45A

Kinase: MATK (megakaryocyte-associated tyrosine kinase)
